Organism: Mus musculus
Source: MSigDB 2026.2.Mm, Mammalian Phenotype Ontology

Members (409):
Camk4, Marveld1, Nefl, Lmnb2, Pafah1b1, Unc5c, Grid2, Suz12, Akt3, Matr3, Ebf2, Neurog2, En1, Atxn1, Hivep2, Lrp6, Grin2c, Ank3, Sorcs2, Pds5a, Scyl1, Slc25a46, Hoxa1, Hsd17b4, Thap1,
Tubb2b, Zfp212, Hspa5, Ccnd2, Klhl1, Il17rd, Cstb, Krt1, Agtpbp1, Ak7, Fkbp8, Fzd4, Pex11b, Mthfr, Tpp1, Slc9a6, Hgsnat, Sox11, Hoxb2, Herc2, Chd7, Phox2a, Magee2, Cers1, Zfp423,
Fkrp, Ebf1, Nrp1, Mks1, Tubb4a, Kl, Car8, Lgi1, Plcb4, Pax5, Zic4, Prnp, Sacs, Atp1b2, Casp3, Foxc1, Tmem176b, Ss18l1, Psap, Lyst, Sptssb, Ap5z1, Bex3, Mast1, Lrp2,
Cend1, Neurod4, Hoxa2, Atxn3, Aff1, Atm, Kat2a, Kif14, Dab2ip, Reln, Clp1, Bdnf, Prkn, Atp2b2, Pten, Qki, Snca, Cacna1g, Sp8, Rb1, Pex2, Adgrg1, Zdhhc13, Aars1, Pfdn5,
Lmx1b, Plaa, Ascl1, Stard9, Dab1, Dcc, Fubp1, Fmr1, Odad3, Atoh1, Ccdc85c, Zfp521, Gpr37l1, Ctnnb1, Pvalb, Trappc9, Kcnd3, Ntn1, Serpine2, Wnt1, Tdp1, Stk38l, Nfia, Bax, Akap12,
Egfr, 1600014C10Rik, Spg11, En2, Abl1, Nfib, Ocln, Cplane1, Dst, Bcl2l2, Opa1, Ube3a, Chp1, Atp6v0a1, Shank3, Pdzd8, Prkcg, Dpysl5, Arsg, Clcn7, Elp2, Tnik, Lynx1, Ip6k3, Ireb2,
Edaradd, Hoxb1, Sparcl1, Pi4k2a, Sptbn4, Pelo, Atxn7, Mtcl1, Npc2, Gmfb, Lpin2, Glrb, Gbx2, Srrm3, Park7, Mbp, Cbln1, Scn8a, Vegfa, Ank1, Nipbl, Prkab1, Rora, Megf10, Arcn1,
Gli3, Eif2b4, Clec16a, Gli2, Gnptab, Slc1a3, Foxb1, Myo5a, Htra2, Htt, Cntnap1, Prmt8, Btbd9, Gjc2, Slc12a6, L1cam, Glb1, Ntrk2, Map1b, Ugt8a, Hydin, Khdrbs2, Atxn2, B4galt2, Vldlr,
Cul3, Aifm1, Wwox, Disc1, Crybb2, Trim2, Tbata, Golga2, Arsa, Pianp, Aga, Shank2, Wdr45, Kndc1, Coq8a, Atp7a, Sumf1, Trp53, Acbd5, Otx1, Pikfyve, Atf2, Galt, Galc, Clcn2,
Dgkg, Sgce, Dscam, Gnpat, Smpd1, Cep290, Fgf8, Kif2a, Khdrbs1, Fa2h, Pomgnt1, Vim, Ass1, Eef1a2, Cdkn2c, Zic3, Ube4b, Gas1, Cp, Ncoa1, Manba, Foxi1, Eif4h, Rmdn3, Tmem67,
Twnk, Inpp5a, Thrb, Met, Ten1, Stub1, Shh, Ccr10, Dnah5, Cxcr4, Fgf17, Thra, Phyh, Pfdn1, Frs2, Phox2b, Atrn, Cdk5r1, Svbp, Npas3, Ppt2, Fbxo41, Sil1, Napa, Rere,
Sema4c, Ptf1a, Pdyn, Hand1, Fuca1, Rogdi, Astn1, Inpp4a, Tmem161b, Canx, Mecp2, Pitpna, Bicd2, Phyhipl, Acer3, Ppt1, Morc2a, Neurod1, Idua, Ndufs4, Jam3, Cit, Ahi1, Nmnat2, Rreb1,
Cntn1, Cxcl12, Fgfr1, Cacna1a, Jakmip1, Hexb, Abcd2, Otof, Apc2, Cntfr, Ap4b1, Micu1, Adamts4, Ptch1, Tor1a, Plp1, Arhgef2, Rpgrip1l, Vangl2, Mlc1, Efcab3, Tubg1, Pou1f1, Lrp8, Bmi1,
Ndufa1, Pax2, Wdr81, Bcl2, Gmppa, Zfyve26, Ankfy1, Sptbn2, Cers2, Clcf1, Nrcam, Taco1, Foxp2, Sod2, Pnkp, Pomk, Gabrb3, Il1rapl1, Trpc3, Usp14, Ctnna2, Cadps2, Otx2, Skor2, Gm2a,
Plxna2, Hgs, Rnf180, Zic1, Nr1d1, Zbtb18, Susd4, Arfgef1, Pole4, Chmp1a, Mapk8ip2, Ppargc1a, Luzp1, Dock3, Matcap1, Vac14, Pura, Robo2, Epm2a, Casp2, Gnas, Als2, Cmya5, Cln3, Myh10,
Slc9a1, Erbb3, Olig1, Kcnj6, Prex2, Mid1, Clcc1, Atg4b, Map2, Polr3gl, Acp2, Lmx1a, Neurod2, Afg3l2, Herc1, Eif2b5, Msx2, Cacna2d2, Ncam1, Sun1, Immt, Enho, Cep55, Map1a, Dnm1,
Npc1, Pax6, Naglu, Fign, Plxnb2, Rpl27a, Dner, Cdk5, Phgdh

Gene set: MP_ABNORMAL_METENCEPHALON_MORPHOLOGY
any structural anomaly of the anterior part of the developing vertebrate hindbrain or the corresponding part of the adult brain composed of the cerebellum and the pons Varolii
Exact source: MP:0000847
